Organism: Homo sapiens
Source: DIANA-TarBase v9

Targets supported by HITS-CLIP (1600):
COPS2, AKAP10, SUCLG2, DBF4, RP2, NDEL1, CHLSN, UBE2V1, NACA2, PSKH1, WIPF3, PFN2, TMEM151B, TSKU, ASXL3, TNXB, NR4A1, ZDHHC17, CSMD2, DNM1, TRMO, WDR91, CDKL5, ATP9B, CCAR1,
EXD2, EPHA1, KCTD5, PRRC2B, ELP4, CHUK, LIMCH1, MCM8, TTYH2, NR3C2, ARMCX3, ZNF664, SLC43A2, KTN1, PINK1, NYAP2, CDC42BPA, PCDHGC4, MAPK1, ENSG00000288674, ADGRL3, RNF169, PCDHGB4, ODF2L, DNM1L,
GRSF1, PPIP5K2, DLG2, CNOT8, FOCAD, LONRF2, HAPSTR1, RAB10, CHRDL1, ENSG00000203546, ZNF597, ANXA7, DUSP1, ELAC2, PIGG, SLC35A2, ARHGEF11, PCDH20, LRRC41, ALDH1A1, UFSP1, ZFYVE1, ABHD14A, IPO9, AP2M1,
LAMB3, PLS3, PCDHGA12, WRN, HECTD4, BRINP2, COL12A1, ENSG00000249240, ULK1, RYR2, ITIH5, TRHDE, MRAP2, SLC41A2, RAB3GAP1, DHX57, RIDA, CCNB1, PRUNE1, UNC5C, MLF2, HEATR5B, MAPK9, IQSEC2, ADAMTS9,
TBC1D9, CACNB4, QKI, ARL6, ZHX3, FOXO3, RALGAPB, CRYBG3, DNAJC1, MAG, DPY19L3, DUSP5, PLEKHM3, ENSG00000197991, RGS10, GPR107, MAGI3, ABRAXAS2, RASGRF2, VPS16, TTC9C, WWC3, URI1, MTCH1, ATP5MC1,
SLC7A6, RUSC1, COX18, INTS14, NDRG2, ENSG00000251537, TRDMT1, PIP5K1A, MAOB, GRIN1, DIAPH2, TIA1, TMEM132C, ACTR10, TFE3, INO80D, SF3B4, CNN3, UBR3, CNOT6L, ZNF318, NIPBL, AFF4, PCDHGC5, NET1,
FBH1, KCNJ4, ENSG00000289791, IBTK, VPS50, MYZAP, ARGLU1, KLC1, PCDHGB5, ST18, CDC40, REPS1, MAST3, PPP1R21, HDAC7, DYNC2H1, TRIM47, BTG1, CRISPLD2, MAPK8IP1, PRR14L, ATF7-NPFF, UHRF1, SMIM13, SSTR2,
CERCAM, BBS7, LRRTM4, CEP192, WWOX, MDN1, TMEM101, ZNF280D, KDM5A, TTC39B, EEF1A2, AAMP, RYBP, TECPR2, SP3, CDH6, CD9, MBP, SPATA13, PSMD2, EZH1, FOSL2, SMARCA4, COPS7A, LOC128031832,
CIAO3, EFR3A, NEU1, B4GALT2, RBM4, NBEAL2, MAP1A, CHD1, NOTCH3, PDE3B, STX16-NPEPL1, CEBPG, ENSG00000289692, OGDHL, AIG1, ZMYND11, XK, IER2, RABEP1, COG1, CSDE1, RASA1, DUSP3, IDE, PGPEP1,
ALKBH5, PSEN2, WNT2, AHI1, TTC7B, HEG1, INPP4B, RHOD, HEATR5A, DDAH1, MYBBP1A, SLC5A3, FAM120C, GDI2, PCDHGB7, CLASP2, SNRPD3, ANXA6, ENSG00000262304, TMEM106B, NYAP1, EIF3G, GPD1, SND1, VPS45,
ANK3, PI4KA, GLUD1, ZNF687, PCDHGA4, AMD1, DIP2C, KCNA1, SCRT1, BDKRB2, SLC4A4, EGR3, FZD6, GIGYF1, TK1, MZT1, ITGB5, MGAT3, DDX10, HTT, UBE2V2, PPP4R1, RAPGEF5, SNRPA, CAPNS1,
RWDD3, TTBK2, ACBD3, APC2, CCND2, RPL32, AGO3, TNC, FKBP1A, PRC1, PEX3, DNER, CELF5, LEMD2, CDS2, B3GALT1, ATP6V1C1, CSRNP3, PCDHGA9, ADAMTS5, SLC26A2, LRRC40, RXRB, TMEM35A, SNX11,
ASRGL1, MECOM, AXL, OTUD5, BICD1, STIM1, SCN2A, TFB2M, PLEKHA1, POLR3GL, PROSER3, LRPPRC, LANCL1, ENSG00000286235, PCDHGB3, MAN1B1, PTPRZ1, CDH18, GALNT2, ATXN1L, NIBAN2, SEZ6L, TMUB1, MEGF8, LYPLA2,
OLIG2, TRIM16, ZEB2, DYNC1LI1, RORB, CLSTN2, GAB1, NOTCH4, TYSND1, HOMER1, UAP1L1, NMT1, TBC1D23, SPIRE2, LUC7L3, PTP4A1, TAB3, TSPAN7, APC, HINT3, NHERF1, ELOVL4, ZNF605, SOD2, C2CD5,
APLP2, SLC38A10, ABCD3, LONRF3, GNL2, WDR37, SOS2, FAM149A, CPEB2, RRM1, KIF2A, ENSG00000290315, EDIL3, DUSP8, TMEM205, KCNH7, SLC68A1, NUP58, DDHD2, SCRG1, ENSG00000271949, LDB3, ENSG00000256500, MAP4, STARD4,
SEZ6L2, REV1, MKNK1, LRP11, PCDHGB6, NEURL1, CREG2, IFT52, VPS4A, RRP36, SLMAP, KIF3A, GATA3, TGFA, NDE1, COPS7B, SLC6A8, SLC12A5, FST, ARHGEF19, RCOR3, SUCLG1, ANKRD12, PDE4B, KAT14,
MRTFA, DGKD, PRPF6, TRIM44, FOXQ1, LTBP2, LRRC58, AACS, SEMA4B, ARHGAP20, TRPT1, CCDC126, DLGAP1, LAMB2, RAMP1, ZDHHC22, COL27A1, ENSG00000288711, DNA2, FAIM2, NOC4L, INCENP, TEAD1, RDH11, EXOSC2,
CNDP1, GAPVD1, FBXO36, ADGRB1, IARS2, HACE1, TEAD4, ABCB8, AUP1, WDR59, ENSG00000286192, EIF5, LNPK, NSMAF, ATP8A1, PTPRU, WFDC2, ACVR2A, EFR3B, CEP85L, MPHOSPH8, DHX15, QPRT, PFKL, MID1IP1,
ATRAID, SPTY2D1, GAS7, MRPL20, PDLIM1, UBE3C, L1CAM, SEPTIN7, RNF217, PTK2, TOP3A, PFKM, SPTLC2, VSIG4, RPH3A, SIRPA, PIAS1, KIF5C, MAGED2, ASMTL, GET1, PCDHGB1, PAXIP1, COL7A1, PCM1,
RMP24, MAGIX, GPRIN1, GOLGA7B, MAN1A2, ACY1, URGCP, CDH13, LRRTM2, TSPAN14, ELMOD2, BNC2, CSMD3, CST3, CLIP1, ABTB1, KHDRBS3, ZNF641, PCDHGA10, HACD3, PLEKHG1, COL4A5, ABCD2, NDRG4, PPIP5K1,
IKZF2, FAM47E, ENSG00000288710, CNTD1, LAMTOR3, CRY1, COQ7, LBHD1, PAX6, TRIM32, KLHL24, OXSR1, NAPG, TMEM151A, ACADVL, PI4KB, ESRRA, ADAMTS12, ATP9A, TRIM25, NR2F6, FRS2, TFCP2, KLHL2, CSTPP1,
UHMK1, NLK, ABCA5, RTL8B, TOMM22, UNC80, STARD7, PCBP2, BTAF1, PJA2, EIF5A2, ATRNL1, NR3C1, WNT3, RALGPS2, ENSG00000272897, ARMCX2, STXBP5L, MBNL1, EIF5B, ENSG00000288841, PAM, PLCG2, CREBBP, PCDHGA8,
TTC39C, NCDN, EFNA3, VCAN, MCFD2, ZNF618, CBL, MAP3K9, ZNF460, RYR3, NFXL1, GDA, MRPL12, SYNPO2L, RBM22, PURA, LAMA3, ENPP4, TM6SF1, RBFOX1, ARHGEF10L, TRAPPC10, RHOBTB1, KANSL2, SLK,
SMURF2, GNS, WAC, APOB, CCDC82, SNRPB2, SLC25A3, DUSP22, CSNK1G1, HNRNPA1, FKBP1C, PPP1R1B, PSMB2, BRD1, MYBL1, RCOR1, MME, TLN2, TRIO, USP38, ITPRIPL2, SCG2, LAMTOR4, SRGAP3, FBLN1,
BRD8, TLN1, COPS4, PPM1E, CPLX2, OGFRL1, MAPK1IP1L, ACSS2, TOX2, CDT1, ENSG00000262660, UQCRC1, THOC6, MXD4, ARRDC1, VIPR1, HTR5A, PGM2L1, AMER3, DCHS2, MEGF9, RGS3, ENSG00000267228, ABCC4, GNAO1,
KIRREL3, TUBB2A, C1QTNF3-AMACR, MYOM2, TDRD7, ENSG00000261147, MICAL2, HMGCS1, ELL2, SCAP, ENAH, THSD7A, RFC4, SGK3, ENSG00000288894, EIF4E2, ARNT2, GNE, POLK, POGK, GIMAP5, CDKN2C, TRMT112, KLHL36, MMP16,
SHISAL1, REC8, NSUN2, EPHB1, HMGXB4, ABCA1, UBE2N, PPP1R14B, CLASP1, LIG3, LYPD3, TRANK1, OPCML, VANGL1, CNTNAP1, ENSG00000285827, SMNDC1, KDM5C, FAM47E-STBD1, NAPA, PHACTR4, FZD4, NUCB1, ANLN, CEP97,
TRIM41, MX1, IDH1, SLC12A8, PFKP, ZFAT, KLHDC2, PRRT2, ENSG00000272916, SDR42E1, RNF138, PDE1A, SEZ6, CAV1, DDX17, UNC13A, PIK3R4, NRIP2, ENSG00000261732, ADGRL2, MYPOP, STMN2, SAMD8, SH3BP5, FLT1,
LMO4, ACOX1, LRP4, VPS13C, CAAP1, CDH4, DNAAF9, TBCB, LANCL3, FEN1, PNN, LAMTOR1, SEPHS1, LEMD3, SETBP1, CLMP, ELOVL5, ENSG00000285404, PHKA2, RNF213, RHPN1, ESRRG, TARS1, OSER1, PLEKHO2,
STX17, ELP1, CLIP3, MPP2, ZBTB14, LTBP1, DCP1A, CNP, C2CD2, ROGDI, TMBIM4, SLU7, UHRF2, SAMD4A, CNTNAP4, MAPRE3, MCM3AP, FN1, SMC3, NIT1, NCKAP1, PER3, GABARAPL2, AOX1, IPPK,
SLC35F5, PRKDC, NELL1, ECE1, SAR1A, AAK1, CDC27, IGFBP4, ZDHHC21, LAMA2, DPYSL2, ADCY1, PIP4K2C, TMEM59L, SYTL1, LZIC, AMIGO1, DPP6, NEMP1, CGNL1, COLGALT1, ASXL1, KLHL22, NRF1, SHPK,
CPD, NCBP1, EGFL7, HES6, FBRS, ABR, LTAP1, FAXC, RMP64, SIPA1L1, ATM, ODR4, SEC16A, TRAK1, FNIP2, GPX3, ADIPOR1, INSIG2, DENND4C, VDAC1, AFAP1, PRDX5, BCAN, MED18, SLIT2,
DPM3, EPDR1, CPNE1, NBL1, MVB12B, RNGTT, COL18A1, CASTOR2, DCUN1D4, SLC45A4, GXYLT1, B3GNT7, ATP6V1B2, BBX, STX16, ELK3, VEGFC, HNRNPF, WDR89, TASP1, VXN, FTSJ1, USP12, ENSG00000285991, ENSG00000269693,
TDP2, OSGEP, GTF3C2, KCNQ3, SON, FOXN2, KIAA1958, MAF1, ZC3H6, MACROD1, RNF146, PLK2, GLG1, SPOP, ARRDC3, UBR2, RUSC2, SASH1, FTSJ3, RALGPS1, C2CD4C, EPHA10, EPHA2, ARHGAP19-SLIT1, STK11IP,
MIA3, FPGT-TNNI3K, KLHL11, AKAP6, BAG6, STAU1, ZNF101, DELE1, CAMTA1, ADGRA3, WDR3, SLC4A1AP, UBE2J1, DNM3, ENSG00000285791, MON2, PVR, GSAP, TBC1D4, C1QA, SNAPC4, RAB3C, PCDHGA11, TGIF1, ARHGEF26,
SLC2A13, C19orf47, SEC22B, TRIM56, POLR2D, SMPD1, C8orf58, PIP5K1C, DNAJB14, SNED1, FDPS, INF2, TRIM55, NEUROD6, PCDHGC3, ELOA, BCAT2, ATOX1, BACE1, GPR158, RSBN1L, TCIRG1, EVA1C, NSUN4, USP36,
CSMD1, DHX9, ERC2, HERC4, PROSER1, PCDHAC2, DDR2, TJP1, SDCCAG8, LGR4, MCMBP, POU2F1, RBM33, FRMD6, SLC22A3, RANBP2, MAP1B, FMNL2, CEP41, EMC10, SCYL1, PDPR, PCDHGA6, ZNF154, BCL2L11,
CDC25B, NDUFAF5, DMPK, TRAF3, ARHGEF17, SMAD4, PTPN4, SIX4, PSAP, ENSG00000288258, PHF13, ESPN, TIMMDC1, WSCD1, PYROXD1, MAPKBP1, PHLDA3, S1PR5, ICAM5, ST6GALNAC5, POLR1B, ZFP3, SEC24A, UNC119, CEBPZ,
GRK6, ATP2B2, GET1-SH3BGR, MTFR1L, FKBP14, PHF12, ENSG00000286001, SDHA, ZZZ3, RIMS2, CSTF2T, GPD2, ENO1, SUFU, B4GALT5, ZBTB41, LGALS8, GOLGA1, DNMBP, HPS5, SALL2, ATXN1, GEMIN4, BROX, CCDC169,
LYPD6, SLC23A2, DPP10, GIMAP1-GIMAP5, COL4A1, CDK14, DDX21, AP4B1, DHX30, LARP1, LNX1, RPL5, GALNT9, WIPI1, PCDH11Y, CIAO2B, ADCY9, PLA2R1, NDRG3, DTNA, TEF, SBNO1, PCDHGA5, LOC128125822, RARG,
LMLN, PLEKHG2, APBA2, ANKRD10, MTURN, SEC62, ENSG00000286905, MCM6, PTPN1, SPECC1L, OTOGL, TRAPPC3, GAL3ST3, PAPOLG, CA12, ZNF274, GARS1, PSMC5, PRDX1, AASDHPPT, SDSL, CACNA1E, CACNA2D1, ITGA1, SPRY2,
VCPIP1, ARHGAP32, TNKS2, WDR74, QSER1, NAGPA, NETO2, H2BC15, EIF4E3, TMCO1, DLG1, ZDHHC4, KPNB1, ZNF292, ZNHIT1, ITGB2, NRG3, CSTF2, RAB2B, LEPROTL1, MED13L, DISP2, PCDH11X, ZCCHC24, GLUD2,
NLRP3, COG5, C8orf44-SGK3, SUZ12, MAGEH1, MRGPRF, ENSG00000285238, SLC1A2, PALM2AKAP2, BCL2L13, UTP11, LRRN1, HECW1, RNASEH1, SLC30A7, DDX39A, GBF1, LRP1B, ABI2, FEZ1, SIAE, ERBIN, BIRC6, EIF4H, CLCN6,
SMARCA1, MAP2, PAQR8, WDR43, EPRS1, RBM23, PLEKHM1, ITFG1, KCTD3, RUFY3, CRYL1, SENP6, NDST2, RPS6KA5, TM9SF3, TAOK3, GRM3, ACP1, ANKS1A, PIAS2, GBP4, MOB1A, BRWD3, C6orf89, CELF3,
KDM6A, TGFBR2, TMEM33, ING2, GPHN, EIF2AK4, UBR1, SLC7A8, ZDHHC8, OPA1, PHF3, CRIPT, FGF1, UBE2B, ADGRF5, ARHGAP26, GGA2, TWF2, RSBN1, HLF, ZNF488, SOX12, TYW1, CTDSPL, SLC17A6,
CFAP97, RCAN2, SERTAD3, RASSF8, EIF3L, B4GAT1, CASP2, PCMT1, TBC1D7, MARCHF7, PDS5B, COL23A1, LRRC7, ITGA7, LTA4H, SPRED1, TET1, GAD1, CCDC88A, MAT2A, ZNF654, HEPH, HMGB2, SORL1, ARID2,
WFS1, UBXN7, TRPS1, NOVA1, SYTL2, ATP8A2, AHCTF1, TEAD2, MTR, HMBOX1, SNX12, NCOA4, PCYT1A, NBAS, PLA2G12A, SWAP70, AMACR, CMC4, TMOD2, KCND3, NAA10, HRK, EPB41L4B, BAG1, THRB,
PLXNA2, FAM171B, TTI1, TENM2, ANXA11, CCDC136, UBR5, TOM1L2, PPP1R11, MYO18A, EMP2, OPLAH, METTL16, ENSG00000285245, ZNF526, RPS6KA3, HNRNPL, LSM4, PRKAG1, KIAA0513, THSD7B, SENP3-EIF4A1, PHIP, FRAS1, ARID5B,
STRN, CREG1, HAUS2, FHL2, DPYSL3, RELT, ATF6B, MMUT, MYO1B, SCN1A, QTMAN, ENSG00000287694, KCNJ2, ABCC8, NKAIN4, REV3L, PRNP, CYTH3, ATG2B, MMP15, DENND4A, DMRT3, ZBTB37, ILF2, IRS2,
NSD2, CUEDC2, LDLRAD3, PABIR1, CUX2, RFX1, PRRG1, POFUT1, DICER1, ISCU, PEDS1-UBE2V1, SIK3, OLIG1, EIF2S1, HSPA4L, ADCY2, MDK, ENSG00000255432, SIK2, H2AC21, SEMA3F, GBE1, EIF3F, TMEM63A, TPPP,
VWF, RTN4IP1, UBQLN2, PPM1D, BICDL1, BMPR1B, TMEM181, H4C2, NKTR, ENSG00000173366, MAPKAP1, PTPN9, NFASC, MYOZ2, ENSG00000289700, KIAA2013, ESRP2, OXCT1, LBR, ENSG00000272442, CAMK2A, CAP1, ARPC5, JAM3, POLD2,
LSM8, BIRC2, ZNF528, VTI1B, GRM1, KMT2B, GAN, MCOLN1, C14orf119, PLSCR4, ASAP2, IFI35, TMX1, TCERG1, SUGP1, MGAT4C, BCOR, ACOT8, USP6NL, LRRC3, ASXL2, ZYG11B, KCNK13, GRM5, IER5L,
IGSF3, ALAS1, ZFR, RAD50, PPP1R12A, ETV1, ATG7, PSMG2, ALDH3B2, MBNL3, NELFCD, VPS53, FAT3, ILDR2, ARHGAP19, JAG1, LPP, NFYA, PANK4, VIP, PPP1R9A, CHMP1A, EGR4, SMC1A, GSTCD,
PAIP2B, AGTPBP1, NUP160, NEK4, TRUB1, MTMR6, LAMB1, EPB41L5, CCNT1, OCIAD2, DOT1L, SMIM43, FJX1, LYRM4, HDAC6, ZER1, RCAN1, DBNDD1, ENSG00000282034, CLK2, PDE8B, CAMKK2, TMEM25, GOLGA2, SPARC,
SLC4A10, NBEA, RPLP0, KMT2A, ST8SIA3, KRT10, LMOD2, ABHD14A-ACY1, PPP1R12B, PEG10, MAP2K1, HARBI1, KANSL3, PPP6R3, KCTD21, DDX39B, AGO1, SEPTIN4, MRPS22, DDX42, COL8A1, THOC5, MTX3, THRAP3, B3GAT2,
CSTF1, PCDHGA3, CRLS1, CHMP1B, ADAMTS4, WWP1, PDAP1, C11orf98, BSN, MYBL2, C3orf70, CRACD, LMBR1, TTC3, PRSS22, PYCR1, FCHO2, ZBTB34, PLEKHH1, ENSG00000283782, PPP6R1, LRMDA, NBPF12, CDS1, IL33,
KCNQ5, MRPL16, NRCAM, SMAD1, TCF7L2, EML5, SOAT1, RANBP10, PCDH9, ERC1, TMEM132D, EDARADD, SLC50A1, GGT1, PML, NT5DC1, RNF128, CSF1, PDCD2L, BAZ1A, MPG, PUS1, PTPRM, TUBGCP3, SPTBN4,
RBM41, AHNAK2, TBC1D10A, CCSER1, MAP4K2, ZSCAN30, RAD17, LIX1L, NGEF, CRBN, RACK1, STYXL1, TP53BP1, EPS8L1, SEMA4D, MAGEE1, PDE2A, ANKRD28, PLBD2, ANK2, ZBTB11, SIL1, CPEB3, PTPRB, TENM1,
NDUFB10, ATP2B4, EXT2, CLTCL1, ZNF691, SRRD, KLHL42, METTL9, SLC41A1, ATP6V1G2-DDX39B, XPO5, ENSG00000280778, VAPB, SPECC1L-ADORA2A, RAB3A, SV2A, CAMKK1, LRP1, SLITRK3, PARD3, CPEB4, GLE1, TMEM164, RALGDS, ACSF3,
RAB5A, RNF216, CHD9, RARA, CIT, OAT, PTPRN, LHX8, ROBO2, PSMB3, TMED2, TSC1, C19orf53, ZNF638, CASP3, STARD3NL, SNX27, SSX2IP, C1orf74, ZBTB4, PDGFA, EPHA4, INTS3, FNIP1, CAMSAP1,
HSPA12A, FZD5, GYS1, WDR35, MLH3, USP33, HDHD2, MZT2B, ARNT, PEAR1, OLFML1, DNAJA1, LMO7, KCTD10, ZNF554, VAT1L, ARAP1, NADK, HNRNPUL2, MFSD8, NHSL2, SMURF1, PSMB5, ABT1, TMX2-CTNND1,
PRICKLE2, RAP1B, RABGAP1L, ARHGAP31, C11orf87, HEATR6, ACADSB, RFX5, SRM, SYN1, WWP2, HYCC2, SRRM1, C4B, SGTB, SALL1, CDH10, TET2, MANF, ENSG00000272741, ZNF148, OGDH, TXLNA, TNFRSF21, CISD1,
DHTKD1, SIAH2, FAF1, GREB1, BLTP1, PCDHGA2, PAK1IP1, SPAG9, RTKN2, PCDHGA7, KLF9, TBC1D24, ATAD3A, NELL2, NCAM2, SRSF5, FKBP8, PCDHGB2, ATRIP, MPDZ, UGCG, YLPM1, ENSG00000260272, PCDHGA1, ELAPOR1,
MRTFB, PARVA, SMARCC2, LPCAT4, ARFGEF2, ATF7, KPNA1, SCN2B, SLC29A1, PPP2R3A, NDUFS1, MRPS18A, MICAL3, SOCS3, RABGAP1, ARHGEF7, MAP3K3, SEL1L, IQGAP3, XPO4, YOD1, MYO5C, FCGBP, KIAA1549, GUCY1A2

Targets supported by HITS-CLIP, PAR-CLIP (360):
FLNA, CAPZA1, BRPF3, CHD2, ABL2, SH2B1, TCF12, USP22, CHD3, SECISBP2L, CTNND1, CRAMP1, SP1, JADE1, TRIM71, GNG12, HSPG2, MTCL2, CNOT6, ZDHHC5, RBM12, NUMA1, NUP205, COG4, ZNF263,
ARIH1, ITGA2, DBF4B, AGO2, KDM2A, TRIP12, SEPTIN9, KMT5A, PKP3, STIP1, YWHAG, GRWD1, DCBLD2, GANAB, CARNMT1, ZCCHC3, OGA, M6PR, PYGB, ECPAS, ZFHX4, TET3, MSL2, CDK12, EIF3H,
DNMT1, MBNL2, KIRREL1, PLXNA1, MED13, PCNX3, EMC8, ANKH, RPRD2, VHL, ARHGEF18, WWC2, RC3H2, ILRUN, ZNF708, ARC, PLCD3, MED19, SF3B1, CCNF, LMBR1L, UBXN4, PFN1, VCP, MYH14,
SRF, PDHB, COL4A2, EEF2, LMTK2, SF3A3, TNRC6B, ADAM17, KAT6A, RFX7, AKIRIN1, TYRO3, YTHDF1, PMEPA1, TTLL12, SRCAP, RETREG3, LCOR, RET, SENP3, ATAD2B, KRT80, CNOT1, LAMC1, LONP1,
PNPLA6, HECTD3, BCL9L, TSEN34, NUCKS1, NOTCH1, MDM4, KLHL29, MAZ, ZNF431, ZFHX3, PCNX1, MMS22L, PRRC2C, UBR4, RRP15, HUWE1, GCN1, TCF25, STRN4, ICAM1, CDC37L1, OXR1, VPS29, SIDT2,
GPRC5A, UBL4A, RAC1, HSPA2, SYNE2, SMARCA5, SYT7, ATP11A, EP300, GLT8D1, ACLY, ATP1A1, OSBPL8, WIPF2, COPG1, PELI1, DHCR24, ZBED6, RRM2B, YIPF5, ARID1A, MAPRE1, ZNF207, NR2C2, E2F1,
SCD, CCND1, FOXN3, CDK16, PIEZO1, EIF2S3, CELSR2, PALLD, WDTC1, HSPA8, PRPF8, MYCBP2, DAG1, DIDO1, NUP188, OTUD7B, CPOX, SLC38A1, SHOC2, DSG2, PDLIM7, ZNFX1, FLNB, ITSN1, GSPT1,
ADGRL1, E2F3, FKBP4, SHC1, CDH1, B4GALNT1, ZBTB7A, DAB2IP, HIPK1, CDK18, NEDD4, QSOX1, TNKS, BLOC1S2, PIK3CB, PABPC1, CXCL12, KIAA0930, CLTC, PCBP1, YWHAH, RAPH1, ITPR3, CSNK1A1, AARS1,
PRR12, RAD54L2, HNRNPM, GARRE1, CSF3, RAN, BPNT2, API5, JPT1, SACK1H, AP3D1, TCF3, MCM2, DNAJB2, SLC7A1, ELAVL1, PLRG1, MAP3K2, CHD8, ETNK1, NUFIP2, SDC4, STAU2, BCL2L1, DYNC1H1,
ANKIB1, ABCA2, KIF22, ABCA3, SLC38A2, SEPTIN11, MSI2, CKAP5, GATAD2A, ACTN4, GPN3, PPARD, WAPL, NTN1, SOWAHC, ZNRD2, NR6A1, JUP, TANC2, IP6K1, H2AC6, TNFSF12-TNFSF13, CRKL, DST, NRBP1,
UBE2O, WRNIP1, GPCPD1, KMT2D, SERPINH1, ACACA, KIF1B, DLST, DCAF7, SEC61A1, CIPC, MBD6, LPCAT3, MARVELD2, GNB2, ASB3, AHDC1, RHOA, IGF2R, EI24, CIC, NUP210, PANK3, CANT1, CLSTN1,
ACTN1, ZBTB20, BAZ1B, UXS1, MACF1, AKAP11, ZBTB1, G3BP1, CABLES2, ANKRD52, SLC25A5, NF2, NXF1, AMMECR1L, NCOA1, TTN, TSC22D2, ADAR, RNF26, WASF2, NOTCH2, ETV5, CNOT7, SPIN1, PNMA1,
ZKSCAN1, PLCG1, RAB3B, TAF1, POLR2B, HMCN1, RNPEP, HR, NFYC, AGAP1, SCAMP3, XPO6, HERC1, HSPA9, CHD4, PPP1R9B, ARHGDIA, ZFAND5, INTS5, ZNF598, SNX25, B4GALT6, LTBP3, CTNNB1, SRRM2,
CCT7, SIPA1L2, CAD, NR1D2, SKI, WBP11, ATF6, ATOSB, NFAT5, BTRC, ABHD2, AGRN, SETD1A, CKAP2, MARCHF6, DCAF1, HDLBP, ATXN7L3B, INTS8, GORASP2, SNRNP200, CLUH, SETD2, CDK1, HNRNPH3,
GPATCH11, ASAP1, CDK17, SLC39A6, CHD6, CMIP, EDC4, SNX17, HIPK2, ANKFY1

Targets supported by HITS-CLIP, PAR-CLIP, qCLASH (1):
- CACUL1 (CDK2 associated cullin domain 1)

Targets supported by PAR-CLIP (1059):
ELFN2, BCL10, TRIM14, TMEM248, SMTN, STX12, RPP30, SSPOP, SSU72, TLX3, CEP85, H2BC9, LSAMP, SUPT4H1, NAP1L5, DDAH2, CHMP2B, ZFAND3, MIER1, FHL3, PLCB3, MINK1, ERP29, BAHD1, TNRC18,
TATDN3, PWWP3A, CCT4, SGSM2, ALKBH4, MAP3K11, NCLN, SEC24C, AEN, SYPL1, DDB1, MLLT6, GATM, SLC45A3, SUN2, TMEM127, ANP32A, PBX2, PCNT, TSHZ1, FAM53C, AK4, NCOA7, RAD54B, GTSF1,
KLF2, AKAP12, EVPL, RNASEK, GTF2E2, KLHDC10, MYO9B, DPAGT1, UBE2I, KCNQ2, KMT2C, SUSD3, RGS14, MEF2D, YWHAB, CZIB, RERE, RPN1, PLOD1, EVL, MYH15, ZFX, CALHM2, CALM3, NAXE,
SRSF2, RRP9, RIF1, MLXIP, CCP110, CLEC16A, ZNF629, SEPTIN2, TFAP4, PTBP1, NUMBL, KIF18B, TRIM69, DGUOK, THRA, ACP7, LETM1, TRIB1, AJUBA, ATG13, ENSG00000263020, FAM135A, UBAP2L, ABCC1, ZNF469,
TMED10, GALNS, RPS21, CLDN4, ZNF516, C15orf40, ACE, ZDHHC9, RCL1, TLE3, SH3GL1, ZNF512, APOBEC3G, TRIM23, GFPT1, CNN1, DNAJC16, CAPZB, NFE2L1, ANKLE2, RAB11FIP4, ATP6V1H, CNDP2, INSR, HELZ2,
MPRIP, POP1, PDP1, FAF2, GSTO2, HBP1, DHX16, SPTBN1, ZSWIM5, SMG1, VPS13A, TMEM106C, EFCAB14, USP10, HNRNPC, IRF4, BRD2, GGA3, PGAP4, CDH23, USP9X, NECTIN1, BCL7B, EDC3, STK35,
DDX3X, AHCYL1, RNF34, SYF2, EEIG1, TGFBR1, HLA-B, CTNNA1, PSMB6, SNRPB, MICB, SRSF8, BACH2, EEF1D, CCAR2, BTG2, CDR2L, PABPC3, GTPBP10, APBB2, REEP4, ARMC5, PRKD2, DYNLRB1, MYO1C,
AP5B1, SIN3A, NR1H2, CHRAC1, SIM2, PCBP4, UQCRB, UNG, ZNF385A, GNG5, POLR2F, DNAJB1, MAP1S, ZNF507, CHST3, MPI, ERF, KLF10, SMIM15, DDB2, TPM2, DSP, JPT2, PLEKHM2, SBK1,
AP1AR, GON4L, ZBTB45, MCM3, ENSG00000250644, ADNP2, ZCCHC8, ZIC3, QARS1, TWNK, PLXND1, TNRC6A, IKZF4, DCTN5, SNTB2, BARD1, DNAJC17, ZGRF1, NOVA2, WDR6, DNAJA4, CEP295, ONECUT3, CAPN15, ARFGEF3,
ABL1, LPAR2, SEC24B, TMEM68, PKD1, SLC22A4, KRIT1, NOC2L, NCEH1, PFDN5, MATR3, ITSN2, AKAP9, HMGA2, GET4, MTMR3, DYRK1A, DUSP6, CREB1, PLD5, TTYH3, RAI1, OTX1, HEYL, SMARCC1,
AHSA1, DAPK3, YY1, UTP4, NUCLEOLIN, GABARAPL1, ZNHIT2, SLC25A29, ALDOC, RABL6, SCNN1A, MT-ND1, ADNP, HSPA5, EPPK1, C1orf52, GRB2, FAM120A, ANKRD44, SUCO, DNAAF5, ENSG00000285253, CD2BP2, DNASE2, CBX4,
LIMK1, CWC25, GTPBP1, RPS6KA4, RBM28, NR1D1, SERTAD2, EIF1, PPOX, PUF60, ZNF710, CLTB, GALNT11, HID1, CHTF8, PHLDB1, ISY1-RAB43, SYNJ2BP, ZNF609, MRPL49, SPINT1, PPM1N, CENPF, SMG5, RAB17,
PES1, ASB7, ZIC2, TLCD1, H2AC11, SUDS3, TOR1AIP2, LIMD1, ZMIZ2, FAT1, ZNF226, C2CD2L, U2AF2, FOXM1, NUDCD3, SCAF1, ZBTB5, MAST2, AJM1, AKAP1, TENT5C, CTBP1, ABCA7, MYO10, APEX1,
ENY2, BICD2, ZNF281, TMOD3, SLC45A2, HSPA4, ARHGAP27, TRIP10, EHBP1L1, MEN1, SLC38A12, MYLIP, LDLR, ZCCHC10, WWC1, FEM1A, PTBP3, ZFYVE21, H4C3, RPS19, H2AX, CSNK2A1, CDCP1, MTA2, LYSMD2,
URB1, SUV39H1, SSR1, H4C1, VASP, PRKCZ, FOXK1, HCFC1, MTCL1, NOP56, KMT5C, ITGA3, FRMD8, TMEM64, FLYWCH1, RDX, EIF4G1, RIC3, FLII, EPOP, OAZ1, S100A9, UBXN2A, EIF4G2, AP1S1,
TLL2, CCN1, SPEG, SMO, PTPN23, NME1-NME2, DUSP16, HS6ST1, VAT1, MAU2, PRPF38A, IRF2BPL, ACTG1, TMEM129, IRAK1, PRKAA1, RPL22L1, MR1, USP42, SAMD4B, INTS1, H6PD, LMNB2, SLC52A2, MKI67,
HMG20B, LUZP1, RPS6, UBAP1, ERCC6, H4C16, TMED7, CTDNEP1, POLR2A, SOX5, RPL37, C6orf132, IGF2BP2, PXN, H4C4, NOL4L, GRIN2C, PPP1R15A, RTN4RL2, FOXC1, HRAS, KCNK6, PKM, ABCF1, MARK4,
ZBTB21, RPF1, SLC25A39, MMD, IER5, TSPAN17, IRS1, MRPL45, UNC5B, NDUFAF3, UBFD1, NUDT3, TMEM203, BIVM-ERCC5, NBPF10, MKNK2, SORD, TRIM26, CDC6, PTN, RNF19B, DLG3, AOC3, SSRP1, SNAI1,
LOC112694756, DDIT3, JAK1, MTMR4, NOSIP, COTL1, ZSCAN29, DLG5, CCDC120, LINS1, STARD3, YME1L1, JMJD8, YRDC, NDUFA7, CBLL1, AAR2, DIP2B, YWHAZ, BICRA, ZMYM1, TIGAR, TMEM132A, DNAAF3, SAMSN1,
SNF8, GTF2E1, ZFTRAF1, ERVK3-1, TICRR, RNF122, CAMSAP2, ADAM15, SNRNP70, DOCK5, RHBDD3, COL5A2, PTPRS, SEPTIN8, CCDC85B, PRKAR1A, CREBRF, SIAH1, PCF11, HOXB6, RAB11B, COL15A1, TM9SF4, LARP4, XIAP,
IFT140, KRT19, ADORA2B, MRPS18B, NCS1, SLC44A2, STK40, SRSF9, CSNK1D, ST7, ATG3, MARF1, NUTF2, ZMYM2, MDH2, PPP1R13L, IKZF3, CTCF, ANKRA2, ZC3H7B, NACC2, CHAC1, BEND4, ACIN1, TIMELESS,
MED12, CDC50A, POLDIP3, AGPAT3, GNL3, PDE12, LAMA5, ANKRD11, ABHD6, FRMD3, ENTPD7, CAPRIN1, CXCL8, ATP1A3, DESI1, MDM2, ELK1, MAPKAPK2, XRCC6, DNAH8, RAB35, COX6B2, RBM38, AK9, ZNF142,
AP1G2, ADPRH, ACTR2, SYNGR1, TRAF7, ZNRF2, TRABD, CELSR3, RAB8A, ZNF106, FSCN1, PSMC4, ZNF185, YTHDF2, CCDC117, FGFRL1, TCF20, RTEL1, RAPGEF2, SMIM12, FUBP3, CSNK1E, DCUN1D1, ZFP64, KPNA2,
ARHGAP29, PPM1F, CNOT12, UBE2Q1, YWHAE, PTK7, MACIR, NCKIPSD, BABAM1, SLC26A11, LSG1, PLEC, ITPA, PSMD6, KHDRBS1, TRMT1, MAPRE2, SYMPK, AHNAK, TMEM161A, RBM42, GPATCH2L, MGAT5, DAXX, UBP1,
ATP13A3, SSH1, MECP2, ENTPD6, APH1A, PHF20, H1-0, TUBD1, RNF167, AUTS2, USP46, TPT1, AP1B1, UBE2S, DRG2, PPP1R15B, FSBP, HS3ST1, KATNAL1, HIC2, SPEN, SLC46A1, RPL3, EFNB2, PLEKHB2,
ATRN, MYO1G, PTPRF, RNF40, CNOT3, CHAF1B, DRAM1, COL9A3, RCBTB1, OAS3, TP53INP1, GIT1, CLP1, SF1, NAA50, GMEB1, EEF1G, DMTN, CAPN2, TLR10, CARD11, RALY, UNC119B, ST14, EIF3A,
DCP2, ZNF830, SETDB2, LRRC47, EEF1A1, CYC1, KLC2, CDC42EP1, NAT10, UPF1, TTC21B, H2AZ2, TOMM40L, CASK, POLR1C, DAP, C1orf174, WDR76, TEP1, DPP7, SHANK3, TSC22D4, RPL13A, NHSL3, RPL28,
COL6A2, DSCC1, WASL, SNX21, PPIF, HIRA, MED11, RPS29, KPTN, RPL14, SETD1B, WDR82, RTL10, SH2D3A, JARID2, ZW10, EXT1, ISG15, LRRFIP1, NACC1, RECQL4, GPATCH8, WNK2, KAT6B, MYH9,
GPATCH4, NGDN, R3HDM1, DDX54, ZNF503, EFNA1, ZC3H12C, STON2, TNS1, RBBP6, MAK16, CLPTM1, KLF13, PPTC7, SRPRB, MALSU1, ATG9A, EPHB2, POLR3H, EHD2, SH3RF1, MCL1, USF1, ABCC10, TRIB3,
GIPC1, KRAS, DHX35, TRMT10B, MAML1, LSM2, KAT5, TBCA, SPIRE1, CALM2, WNK1, ADA, UTP25, UTP23, SPAG7, PPIB, BBC3, ZNF740, ESYT1, ANGEL1, WIPF1, EHMT1, COX8A, PHRF1, CDC42EP4,
PDXDC1, APEH, NAA30, ITCH, RASSF5, CDC42, PPP4R3A, PDXK, CDR2, MNT, BRD4, WDFY3, CBLC, TOGARAM1, POLR2C, AIF1L, ARHGAP5, SOX4, POLG, STAG2, TRIM28, ICE1, LCK, TMEM9B, DNPEP,
TMEM121B, NFIC, RSAD1, ZFP36L1, GRN, PMP22, EYA3, SDHAF1, EZR, UBA52, ATP2A2, ATF3, ZSWIM4, BMP1, MTAP, MTUS1, SEMA6B, HYOU1, DENND5A, CDC20, SIGMAR1, KDM4B, SHROOM2, HNRNPH1, GGA1,
FANCA, ZSWIM8, FANCG, NRP1, CD55, MTDH, TRAPPC14, L3MBTL2, ELF1, RTL6, TMBIM6, ACVR2B, FZD8, SLC25A16, GNL3L, ADRA2A, NARF, CASP7, PAPOLA, TINAGL1, TESK2, UBA1, HAS3, ZNF367, CDAN1,
CYB5R5, ATXN7L3, CAV2, CTDSP2, YWHAQ, COQ8B, BAX, CYB5B, TAF15, SAFB, SPTSSA, DNAJC14, TYK2, BRK1, SAT1, LAD1, PHF10, NCOR2, RREB1, FASN, POLR2E, TP53INP2, PLEKHA7, RRP7A, ARK2N,
SCO1, PTPN11, PRRC2A, FLNC, PAXX, RPIA, MXI1, MRPL54, KDM1A, STK11, SLC3A2, PGBD5, PTPN3, USP54, OARD1, MRPL10, MTF1, IGF2BP1, SZRD1, CALR, C11orf68, CD200R1, SLC7A5, BAG3, LY75,
SLC4A11, GSK3A, PAN2, TOP1, AIMP1, NIP7, MMGT1, NHLRC3, STIMATE, PLAGL2, USP11, TAOK1, QRICH2, HMGXB3, CYB5A, SLC12A7, PDZD8, POGZ, P3H4, RUSF1, BLTP2, SFPQ, CRY2, ANPEP, WBP2,
MLEC, MRPS26, LARS1, FURIN, BAIAP2L1, TMCC3, STOML2, GPC1, ENSG00000285304, FOXO1, RPS5, HERC2, EPS15L1, GTPBP3, SORBS3, B3GNT5, COL6A1, BTF3, UBAP2, NOL7, VIM, RALBP1, NF1, ELOF1, LYSMD3,
CCDC69, TMCC2, PDS5A, SBF1, TBC1D16, SLC22A31, ETFA, ZNF24, CPSF7, PANK2, SF3A1, NMU, ALG11, SAMD5, JADE2, METAP1, NSD1, NSD3, PSMD1, CTNS, ERAL1, NLGN2, BOD1L1, SREBF2, PLXNB3,
DOHH, RBMS2, EFNA2, UBN1, RPA1, PKNOX1, SF3B3, TACR3, ADAMTS7, SUPT16H, IER3, SAP18, PRPF40A, RAD21, GRIK4, TAP2, PGRMC2, NDOR1, MIER3, HTATSF1, FBXL19, DPF1, DUSP10, PLXNB2, PSAT1,
SF3B2, BRD3, PLEKHG3, EIF4A3, THUMPD1, SHMT2, TPR, KANK3, C1orf115, IL6ST, TUFM, PPP6C, CNN2, ATP2B1, MAFF, PPFIA1, TAPBP, HNRNPUL1, CBX6, ATP5F1B, RPS4X, H3-5, CNNM2, ANKS6, GSTP1,
EXOC4, SPIB, TBC1D14, NRDE2, TLCD5, FAM171A1, EFTUD2, ZNF44, ATP1B1, NAGA, LSR, PRP4K, ATG16L1, B4GALT3, ZC3H18, RAD23B, WARS1, CTDP1, ZC3H13, TPP2, SMG7, NDRG1, TMEM120B, CCNQ, LSS,
SRFBP1, TROAP, DNASE1L1, KLHL27, LRP10, MTSS2, PRMT6, SARS1, TRAPPC2L, MCM7, ACTB, CPTP, MAP7D1, BTNL9, BNIP3, TK2, OBSCN, C5orf22, SRRT, B4GALT1, NDST1, AKT3, DIAPH1, SCRIB, HASPIN,
NUP98, CD81, RAB7A, KLHL9, FOXJ3, RMND5A, TMEFF1, BCAR3, RPL27

Targets supported by qCLASH (2):
- MT-ND4 (mitochondrially encoded NADH dehydrogenase 4)
- ZNF493 (zinc finger protein 493)

microRNA: hsa-miR-221-5p
